Organism: Mus musculus
Source: miEAA, GO Annotations indirect mature

microRNAs (24):
mmu-let-7b-5p, mmu-miR-139-5p, mmu-miR-150-5p, mmu-miR-15a-5p, mmu-miR-181a-5p, mmu-miR-188-3p, mmu-miR-1894-5p, mmu-miR-1912-3p, mmu-miR-1934-5p, mmu-miR-297a-5p, mmu-miR-3057-3p, mmu-miR-340-5p, mmu-miR-343, mmu-miR-3473c, mmu-miR-466g, mmu-miR-466h-5p, mmu-miR-466j, mmu-miR-466m-5p, mmu-miR-466n-5p, mmu-miR-5127, mmu-miR-5135, mmu-miR-532-3p, mmu-miR-669m-5p, mmu-miR-7b-5p

microRNA set: protein phosphorylated amino acid binding (GO:0045309)
